# gland development

Organism: Bos taurus
Source: Gene Ontology annotations
Aspect: biological process
Evidence codes: IEA electronic annotation; ISS sequence or structural similarity

The process whose specific outcome is the progression of a gland over time, from its formation to the mature structure. A gland is an organ specialised for secretion.

Genes annotated directly (3):
- LAMA1 (laminin subunit alpha 1): involved in, IEA
- LAMA5 (laminin subunit alpha 5): involved in, IEA
- TCF21 (transcription factor 21): involved in, ISS

Further genes annotated to more specific terms (91):
- A0AAA9SKG6
- ACER1 (alkaline ceramidase 1)
- AIRE (autoimmune regulator)
- ALDH1A3 (aldehyde dehydrogenase 1 family member A3)
- ARHGAP35 (Rho GTPase activating protein 35)
- ASCL3 (achaete-scute family bHLH transcription factor 3)
- ATF2 (activating transcription factor 2)
- CCDC40 (coiled-coil domain 40 molecular ruler complex subunit)
- CDK5RAP3 (CDK5 regulatory subunit associated protein 3)
- CEBPA (CCAAT enhancer binding protein alpha)
- CEBPB (CCAAT enhancer binding protein beta)
- CITED2 (Cbp/p300 interacting transactivator with Glu/Asp rich carboxy-terminal domain 2)
- COBL (cordon-bleu WH2 repeat protein)
- CRHR1 (corticotropin releasing hormone receptor 1)
- CRIP1 (cysteine rich protein 1)
- CSH2 (chorionic somatomammotropin hormone 2)
- CSN2 (casein beta)
- CSN3 (casein kappa)
- DKK3 (dickkopf WNT signaling pathway inhibitor 3)
- DNAAF1 (dynein axonemal assembly factor 1)
- E2F7 (E2F transcription factor 7)
- E2F8 (E2F transcription factor 8)
- EDN1 (endothelin 1)
- EDNRA (endothelin receptor type A)
- ELF3 (E74 like ETS transcription factor 3)
- ERBB4 (erb-b2 receptor tyrosine kinase 4)
- FADD (Fas associated via death domain)
- FGF10 (fibroblast growth factor 10)
- FOXB1 (forkhead box B1)
- FOXE1 (forkhead box E1)
- GATA6 (GATA binding protein 6)
- GCM2 (glial cells missing transcription factor 2)
- GFER (growth factor, augmenter of liver regeneration)
- HAND2 (heart and neural crest derivatives expressed 2)
- HES1 (hes family bHLH transcription factor 1)
- HESX1 (HESX homeobox 1)
- HNF1A (HNF1 homeobox A)
- HNF1B (HNF1 homeobox B)
- ID2 (inhibitor of DNA binding 2)
- IL6 (interleukin 6)
- INSM1 (INSM transcriptional repressor 1)
- IRF6 (interferon regulatory factor 6)
- JAG1 (jagged canonical Notch ligand 1)
- LATS1 (large tumor suppressor kinase 1)
- LSR (lipolysis stimulated lipoprotein receptor)
- MET (MET proto-oncogene, receptor tyrosine kinase)
- MSN (moesin)
- NHERF1 (NHERF family PDZ scaffold protein 1)
- NKX3-1 (NK3 homeobox 1)
- NOTCH4 (notch receptor 4)
- NPHP3 (nephrocystin 3)
- NR0B1 (nuclear receptor subfamily 0 group B member 1)
- OXTR (oxytocin receptor)
- PCK1 (phosphoenolpyruvate carboxykinase 1)
- PCK2 (phosphoenolpyruvate carboxykinase 2, mitochondrial)
- PKD2 (polycystin 2, transient receptor potential cation channel)
- PRKCSH (PRKCSH beta subunit of glucosidase II)
- PRL (prolactin)
- PROP1 (PROP paired-like homeobox 1)
- PROX1 (prospero homeobox 1)
- PROX2 (prospero homeobox 2)
- PRP1 (prolactin-related protein 1)
- PRP2 (prolactin-related protein 2)
- PRP3 (prolactin-related protein 3)
- PRP4 (prolactin-related protein 13)
- PSAP (prosaposin)
- PTF1A (pancreas associated transcription factor 1a)
- RELA (RELA proto-oncogene, NF-kB subunit)
- RIPK3 (receptor interacting serine/threonine kinase 3)
- SALL1 (spalt like transcription factor 1)
- SCRIB (scribble planar cell polarity protein)
- SHH (sonic hedgehog signaling molecule)
- SIX3 (SIX homeobox 3)
- SOX9 (SRY-box transcription factor 9)
- SRC (SRC proto-oncogene, non-receptor tyrosine kinase)
- SRP54 (signal recognition particle 54)
- STAT5A (signal transducer and activator of transcription 5A)
- STAT5B (signal transducer and activator of transcription 5B)
- STRA6 (signaling receptor and transporter of retinol STRA6)
- TG (thyroglobulin)
- TGFB1 (transforming growth factor beta 1)
- TGFB2 (transforming growth factor beta 2)
- TUBB1 (tubulin beta 1 class VI)
- WNT10A (Wnt family member 10A)
- WNT2 (Wnt family member 2)
- WNT4 (Wnt family member 4)
- WNT7B (Wnt family member 7B)
- WT1 (WT1 transcription factor)
- XBP1 (X-box binding protein 1)
- ZBTB1 (zinc finger and BTB domain containing 1)
- ZNF703 (zinc finger protein 703)

Identifier: GO:0048732
Parent terms: is a animal organ development
Child terms with annotated genes: liver development (26); salivary gland development (5); pituitary gland development (5); gland morphogenesis (8); adrenal gland development (9); prostate gland development (4); thyroid gland development (6); mammary gland development (25); exocrine pancreas development (2); lacrimal gland development (1); thymus development (9); sebaceous gland development (3); parathyroid gland development (1); Harderian gland development (1)
